Fetal Development-L1-Inhibitory Interneurons
Homo sapiens, Enrichr library Azimuth 2023

Set type: marker genes of a cell type
Resource: https://azimuth.hubmapconsortium.org/

Genes (9):
ADARB2 ANKS1B CSMD1 GRID2 MSRA NKAIN2 NRXN1 UNC5C XKR4
